R2BL
Caenorhabditis elegans, WormBase anatomy annotations

Post-embryonic cell of pedigree V6L.papapapa, male sensory rays, neuron, darkly staining tip, open to outside.

Identifier: WBbt:0004040
Synonyms: V6L.papapapa
Parent terms: is a post-embryonic cell; is a R2B; part of ray 2 left

Genes expressed here (37):
- cwp-5 (Coexpressed With Polycystins): WBPaper00036024
- egl-2 (Potassium voltage-gated channel protein eag): uncertain, WBPaper00003771
- stam-1 (Signal transducing adapter molecule 1): WBPaper00030801
- nhr-22 (Nuclear hormone receptor family member nhr-22): uncertain, WBPaper00006194
- che-13 (Intraflagellar transport protein che-13): WBPaper00005786
- mec-6 (Mechanosensory abnormality protein 6): WBPaper00005591
- eat-20 (Abnormal pharyngeal pumping eat-20): WBPaper00003907
- bbs-5 (BBSome complex member bbs-5): WBPaper00013451
- ldb-1 (LIM domain-binding protein 1;LIM interaction domain-containing protein): WBPaper00004360
- osm-9 (Ion transport domain-containing protein): WBPaper00031243
- atp-2 (ATP synthase subunit beta, mitochondrial): WBPaper00024944
- mab-20 (Semaphorin-2A): WBPaper00003939
- flp-6 (QQDSEVEREMM): WBPaper00006506 | uncertain, WBPaper00024197
- pkd-2 (Polycystin-2): WBPaper00003680; WBPaper00004854; WBPaper00024944; 3 more
- gly-2 (Alpha-1,6-mannosylglycoprotein 6-beta-N-acetylglucosaminyltransferase): WBPaper00005377
- unc-103 (Cyclic nucleotide-binding domain-containing protein;Potassium voltage-gated channel unc-103): uncertain, WBPaper00027020
- ins-2 (putative insulin-like peptide beta-type 2): WBPaper00004623
- che-2 (WD_REPEATS_REGION domain-containing protein): WBPaper00003761
- ida-1 (Receptor-type tyrosine-protein phosphatase-like ida-1): WBPaper00004433
- nphp-4 (uncharacterized protein): WBPaper00025076
- osm-5 (Intraflagellar transport protein 88 homolog): WBPaper00004603
- arl-6 (ADP-ribosylation factor-like protein 6): WBPaper00024444
- unc-130 (Forkhead box protein unc-130): WBPaper00004380
- eat-4 (Major facilitator superfamily (MFS) profile domain-containing protein;putative vesicular glutamate transporter eat-4): WBPaper00060815
- lov-1 (Location of vulva defective 1): WBPaper00003680; WBPaper00024944
- flp-18 (SVPGVLRF-amide 3): uncertain, WBPaper00024197
- klp-6 (Kinesin-like protein): WBPaper00025021
- nphp-1 (Nephrocystin-1-like protein): WBPaper00025076
- eff-1 (Protein kinase domain-containing protein): uncertain, WBPaper00005122
- rcan-1 (Calcipressin-like protein): uncertain, WBPaper00005829
- arl-13 (ADP-ribosylation factor-like protein 13B): WBPaper00024444
- hsp-43 (SHSP domain-containing protein): uncertain, WBPaper00004387
- bas-1 (Aromatic-L-amino-acid decarboxylase): uncertain, WBPaper00024422
- chn-1 (E3 ubiquitin-protein ligase CHIP): uncertain, WBPaper00006537
- mab-3 (Protein male abnormal 3): WBPaper00004324
- unc-18 (Acetylcholine regulator unc-18): uncertain, WBPaper00028400
- sop-3 (Mediator complex subunit 1;Mediator of RNA polymerase II transcription subunit 1.1): WBPaper00004616

Genes expressed here: WBPaper00024175 (4):
bbs-1, bbs-2, bbs-8, osm-12

Genes expressed here: uncertain, WBPaper00013489 (13):
- tbb-4 (Tubulin beta-4 chain)
- cwp-2 (uncharacterized protein)
- srw-140 (G-protein coupled receptors family 1 profile domain-containing protein)
- cwp-1 (uncharacterized protein)
- twk-9 (Potassium channel domain-containing protein;TWiK family of potassium channels protein 9)
- ces-2 (Transcription factor ces-2)
- AH6.3 (uncharacterized protein)
- hlh-10 (Helix-loop-helix protein 10)
- cwp-4 (Coexpressed With Polycystins)
- cwp-3 (Coexpressed With Polycystins)
- ceh-48 (One cut domain family member)
- aptf-4 (Transcription factor aptf-4)
- egl-46 (Transcription factor egl-46)
